Dendritic_cell (part 2 of 2)
Homo sapiens, Enrichr library Jensen TISSUES

Set type: genes or proteins expressed in a tissue or cell type
Resource: http://tissues.jensenlab.org/

Genes, continued:
RPS6KA3, NAA50, RPS15, ATOSB, GNG5, KRAS, MPZL1, MEGF9, BCLAF1, ZC3HAV1, CFAP298, BAG6, CHD9, SLC37A3, PEX16, SFSWAP, SOCS3, ZNF337, UNC45A, COPRS, MARVELD3, PRKCSH, AMZ2, FERD3L, UBQLN2,
CTSL, GNPTAB, FARSA, ZGRF1, CLTC, KIDINS220, RAB32, MYG1, AFF4, VCL, PKD1, SLC30A9, TMEM259, PAPSS1, DMXL2, STK17A, UBA2, SFXN5, LZIC, EMP3, YWHAZ, VAT1, RPS6, KPNA3, ABITRAM,
NFATC3, TMEM33, PRMT5, SMDT1, PIP4K2C, MARCKS, PARK7, USP10, LSAMP, MARCHF7, BCAS2, CDC42SE2, MT-ND6, ACSL1, HDHD5, NCAPG2, LILRA2, MRM2, MFF, BRMS1L, HIKESHI, GOSR1, NDUFAF1, SCAF11, TMEM68,
DELE1, BMAL1, WDR59, RELT, CFAP45, MNDA, HDGFL1, PLD2, SHFL, CD81, POFUT2, RAB6C, ZMAT2, OSER1, NSMAF, RPN2, PJA1, PCED1B, GZMB, GSN, TAF15, CCAR1, SUPT5H, UBAP2L, ZSWIM5,
DDAH2, RO60, ACADM, NDUFAF3, DDX18, DRG2, RIMS3, NRIP1, SLC17A9, PARP1, IL6ST, UQCR10, ALDH5A1, BHLHE40, ACADVL, SSBP2, FKBP5, ZC3H6, CTSA, IRF3, NUCKS1, LSM5, COX6A1, LMNA, PLK3,
USP22, PLAC8, GOLGA7, DRC1, ARCN1, COXFA4, LRCH4, ANO8, MAN2A2, C1QTNF6, PMF1, CYP20A1, DNAJB9, GNS, GDPD2, SETD9, CRIM1, MIF4GD, LAMA1, C12orf57, DDX54, FUNDC1, HAUS4, CYRIB, KYAT3,
PPP1R15A, MARCHF6, PDHB, TRAPPC8, AWAT1, RNF11, ATP8A2, FUT3, CALR, DDB1, SPCS2, TMA7, ST3GAL5, CHERP, PELI1, RNF111, KIF23, MRPL14, QNG1, HMGN3, ENO1, LRRC40, RFTN1, CCDC62, PTPN6,
RRAGA, ALG8, NFU1, MRPS30, PPP2R5B, LTAP1, SRP19, HSBP1, ZNF521, PSMD6, TRUB1, UBR7, OCA2, KIF21A, OSTM1, RPP25, ZNF595, PAK1IP1, YIPF6, FOXO1, NIPSNAP2, TNFSF10, ABCF1, ARHGAP45, PUM2,
ARV1, HNRNPH2, IL17RA, CERT1, SLC10A7, SLC25A20, LBH, SLC12A9, ZC3H11A, SHANK2, TAMALIN, MATR3, HLA-DOA, NPC1, SLC25A6, MAP1LC3B2, PIP4K2A, RPN1, AGXT2, FASTKD3, HAGHL, TIMP1, ZNF385B, ENTR1, TGFB1,
MFGE8, RBM47, GBP4, DUSP11, PSMD12, VAMP1, PRPF38A, SMC3, PON2, POLR2A, FGFR1OP2, PALM2AKAP2, PCMTD2, PCID2, UBE2J1, RPL41, LENG8, ZNF451, BMI1, DNAH17, EXOC7, RSL1D1, PLBD1, BUD31, TSC22D3,
HEBP2, EIF1B, C11orf58, DFFA, TRAF4, NOL9, LILRB4, UBR4, TPGS2, SCN1B, MKRN2, POLD4, KRTAP3-2, LRPPRC, AP3D1, CCNB1IP1, PTRHD1, FNBP1L, GNAI3, HSPA9, COL27A1, PSME1, ZNF267, RPS4X, PPP3CC,
PRPSAP2, STRA13, B3GAT2, IER3IP1, BTG3, DSEL, IRF8, RPF1, VPS45, SIK1, ABHD14B, ABRACL, SEC11C, ITM2C, BZW2, TSPO, HLA-DPA1, ARHGAP17, IRF2BPL, RRAGC, SMARCA5, TBC1D1, SNN, SQSTM1, HIBCH,
ATXN2, ACAT1, HNRNPA0, DCPH1, ATP8A1, GZMK, TRIAP1, CETN3, ARFGAP1, PSMA5, EPHA2, PYGO1, IGFLR1, LIN7C, CD164, CPSF7, TUBGCP2, YKT6, RNF149, LCP1, PARP4, TFAP4, RANGAP1, ATP5MF, CLNS1A,
IBTK, POLR2B, FRMD5, SF3B6, MCTP1, PSMD10, ATIC, GLG1, PAQR6, MCM3AP, PFN2, TMEM203, GOLGA3, TRPT1, TINF2, CHFR, SSR4, FCGRT, ZMYM6, CEP20, SLC1A4, ERGIC2, ST6GALNAC4, ALG13, NIT1,
SIPA1L2, ABCA13, USP1, CYP46A1, CD6, TRIR, PGM1, TRIT1, LY75-CD302, CYBC1, TRIOBP, POLB, LY9, TIMM22, ADCY7, EAF1, HIF1A, DCAF12, ABHD12, ARRDC2, MRC2, MYO7B, CENPK, STT3A, ATAD1,
ARHGAP35, CANT1, CSGALNACT1, ZZZ3, VAV1, POLE3, TPMT, KLHL38, CCDC85A, SH3BGRL3, ARID5A, ETS2, HCFC1R1, OFD1, GLS, UBQLN1, PIM2, DPP4, CD69, C15orf61, WNK4, PHKB, VTI1B, SELENOW, ZBTB18,
SKIC8, MAD1L1, CFAP58, STAB1, CD46, PPWD1, RGS10, ADD1, RNF13, IRF4, MND1, TMED3, RPL18A, FAM222B, SPAG17, OGDH, RIPOR3, RPS7, SRRD, EIF2D, ST3GAL4, ENTPD6, TMEM9B, MACF1, RHBDF2,
USP15, SP140L, UTP3, COX17, PRXL2B, HLCS, RXYLT1, PEPD, PLCG2, PPIL4, EIF3E, STAU1, TRAPPC14, RAB5A, ACTR1B, ATP5F1D, PTGS1, PIGF, RIMBP2, COPG1, DCLRE1C, IGF2R, DHRS3, NPEPL1, VASH1,
FIBP, ADD3, SRSF1, AKAP8L, THOC6, CCR2, PFKFB2, PGAM4, ATP13A2, CHORDC1, HECTD3, GLI3, PDCD5, PSMC2, GMFG, SNRPD2, GRHPR, MVP, EIF2B2, ABHD17A, CDS2, MGST2, ZNF652, G6PC3, POTEF,
FAM53C, MCM2, PLPBP, ZUP1, DCAF11, RPS17, FPGS, CYC1, FCMR, IPO5, OLA1, RASA1, SNX2, PITHD1, IRAK1, MKNK2, PAX5, MIEN1, LGALS3, GARS1, JADE1, CFAP206, MOB1A, MOB3B, CMC4,
UBL5, TMEM263, YWHAQ, PPP6C, RAB21, SPATA16, CAPN1, RASA4B, ARMC10, AARS2, ATP5MC2, PRDM11, SLC40A1, PEF1, MPIG6B, CLASP1, MBD1, CD93, VEGFB, DAB2, SLC25A18, GALNTL6, MXI1, GALNT2, PPBP,
RTKN, CASP1, BLOC1S6, MCFD2, MUTYH, STMN1, TGFBR2, TMEM196, GPR183, KCNK10, NAGPA, PITRM1, ETHE1, ITGAL, LYRM1, SBF1, MRFAP1L1, TSLIG3A, KM-PA-2, ZRANB2, UBE2O, WSB1, HSPE1, TET2, SNRNP48,
RACK1, PIK3C2A, LAP3, URM1, SH3TC1, NAA38, SMARCC2, POU6F2, CLK3, GALNT3, ECD, HPS3, C11orf21, CAMKK2, GTF3C1, UBXN4, WDR83, HIP1, PUS7, CTSB, TMUB1, TMEM161A, TMEM222, GNE, MTMR14,
NXPH3, GMPPA, HSPA4, AKR7A2, CHCHD3, AQR, GRAMD2B, ACSL3, EML6, SLC2A8, TMEM25, MRPL53, PSMD4, TMF1, STK38, STIP1, TMC6, ZBTB1, CKAP2, EIF4G1, NUDT12, ADAM10, MGAT4B, VRK2, ELMOD2,
ARSK, PRKX, PSMF1, PSMB10, PPP4C, PLAAT3, FECH, FTH1, ROCK1, DCLK3, ZNG1F, DRG1, TARDBP, PRCP, HADHA, H3BLX2, SEMA4C, PLEKHF2, TRIM38, PACSIN1, TRAPPC10, LPCAT1, LGALS1, DEGS1, RCN2,
GLMP, GRSF1, PHIP, AATF, GUK1, TMEM126A, ITGB1BP1, ZNF672, TRIM22, LAMP5, SCNM1, ACAD8, COMMD4, TNFRSF12A, MAGT1, SLF1, ATP5IF1, DNAJA2, ARK2N, SIAH2, ZNF592, STK11IP, UTP18, LRRIQ1, EIF3CL,
ALKBH5, TMEM184B, RHOQ, BLOC1S1, ENTREP3, SKP1, PCLAF, APOL3, UCKL1, TNPO1, PSMB1, FDPS, RPL17-C18orf32, CXCL8, ERI1, MPP1, ANAPC1, PLEC, ADAM9, PTPN2, RFK, PITPNM1, SECISBP2L, TMEM126B, BIN2,
LY86, MAPKAP1, LONP1, PIK3IP1, PHPT1, SAR1B, DCAF4L1, CRMP1, DEF6, GOT2, NBEA, IRAK1BP1, TIMM21, VAMP3, PSMC4, IRF5, RUFY1, DCAF7, 61E3, RBBP6, RESF1, HSD17B4, CHST9, PDHA1, IFNK,
CHPT1, DPM3, CRTC3, TACC3, DBNDD2, KLHDC2, PIP, UBE2A, SMARCD3, ARF3, DHX32, PHC1, CCS, RUVBL1, IQCC, PDZD9, LZTR1, SETDB1, TM2D2, CRYM, INPP5D, BZW1, SMG5, MARCHF5, KMT5C,
RTCA, PSTPIP1, CIAPIN1, PALM3, KIF27, TRAM2, POM121, CREBL2, HNRNPU, OAZ1, PTCD1, RTRAF, IQCB1, ZGPAT, HEATR1, ATR, PTPN12, RSRC2, ARTN, IRF7, SLC22A9, ANKRD11, SETD1A, DPP9, TSG101,
AMD1, ACYP2, ZDHHC8, TRIM63, SLC39A6, BMS1, SDHC, IL22RA2, LAPTM5, LRRC59, TBC1D9B, GAPDH, BCAT2, FOXJ2, PEX2, MAIP1, FBP1, IRF2BP2, SHLD2, SPIN1, TENT4A, ATP6V1F, RGS19, TMPRSS15, TPT1,
FUBP1, SH3GLB1, WDR41, CUEDC2, PTAFR, P3H2, RAB3GAP1, ARSG, MRPL18, PRMT9, PXMP2, NNAT, TXNRD1, SNCA, SNRNP70, AP2S1, CRB3, MIGA2, NAA10, CFDP1, GAPT, MYBL2, AKIP1, ANKRD36BP1, KIF1C,
SLC20A1, FBXW11, EWSR1, POLR2L, RPL10A, MRPS15, RTN3, BCL3, ELF4, N4BP2L2, KIF13B, PDCD2, F3, LY96, LENG1, GDE1, MAPK14, NAB2, AFTPH, CLDND1, INPPL1, ETFRF1, ETV6, SMTNL2, CCT8,
FAM184A, ZYX, DLG1, PDE4B, EVPL, EIF4H, DRAP1, NME4, GUCY1A1, TRMT61A, ACTR1A, KCNA5, DERA, FCGR2B, SLC25A46, ARB2A, TP53, ICAM2, GUCA2A, DDX24, TBC1D5, CD99, CHMP6, PGAM1, DCDC2,
CASD1, ADPGK, ARHGAP22, LIMS4, GTF3C3, ZCCHC9, FXR1, PCCB, FASTK, UBE2F, CSNK2A1, SIGMAR1, SH3GL1, PTPN18, ECH1, PPIH, LPAR6, NOAZFP, WDR45B, CAPZA1, LAGE3, HNRNPC, METTL9, FARSB, CHMP2B,
NUCLEOLIN, RWDD1, DPP7, NOL11, TRIM28, NYAP2, MRPS2, PRPF31, NDUFS5, RAD51AP1, ITPR1, TSPYL2, SLC25A11, NAA60, KLK1, HEATR5B, SRP9, MRPL23, DCK, CCDC85B, SATB1, HADH, ZMYND8, CD2BP2, IFIH1,
RPS5, INTS3, SIVA1, MSRB1, FOXO4, ANKRD17, DARS1, COMT, MSMO1, ADAM8, CCDC148, CNOT8, AKAP11, MYL6, GCLC, PCNA, RNF5, IL18BP, AEBP1, TRIM51, TXNL4A, ZDHHC7, APOBEC3B, TLE5, METTL26,
H4C3, ZMPSTE24, BTG1, COX8A, NPEPPS, YIPF1, FUS, MRPS18A, NDUFB7, ANXA11, WDR46, CELF4, NEDD9, SMC4, DCTN3, ITGB2, RCAN1, MLEC, HM13, SLC1A5, SNAP23, SMCO4, MOAP1, COG4, GANAB,
ABCE1, ANKRA2, TDG, C1orf35, SCGB1C1, RPL35, ATP8B4, CAMK2N2, KAT6A, PSMG1, SLC25A28, IL13RA1, PFDN5, BSPRY, CHMP3, MED29, BANF1, KIF1B, TMEM183A, BCL2A1, RPS9, CCDC110, ARIH2, DPYSL2, TBC1D22B,
DRC4, POMGNT1, POLR2H, P4HB, API5, PDXK, CEP104, ARL6IP1, GTPBP4, OVOL3, KRT5, MPHOSPH10, NLRP1, BAP1, RRP36, KLHL9, ZNF813, CREBBP, RIPK2, CDC123, PDCL2, YME1L1, TTC17, PDHX, HLA-E,
TFDP1, SYT13, NPLOC4, CMAS, FAM3D, ATP6V1A, ANKRD10, BBS1, GIGYF2, ANKRD35, CNBP, RFX5, CHRDL1, ZNF704, UNC50, MTMR1, MMD, CRBN, IMPDH1, ATXN2L, ARL1, FAM153B, PLTP, CDC14B, ARHGEF2,
SPATA18, CPSF6, MYD88, GNLY, PPM1A, SNX1, USPL1, TMEM134, RAB9A, TXNL1, TIMM9, TERT, CCNI, EIF3D, UROS, CAST, SETD5, PIAS1, SEPTIN9, EFHC1, RSAD1, TOP1, MARS1, PPA1, HIVEP2,
SEC24D, CAGE1, RAD23A, COG6, HPS5, GAR1, CSGALNACT2, EIF4EBP2, COMMD2, BRPF1, MDFIC, DHX16, FCF1, SULT4A1, VDAC1, CMTM6, ATP5F1A, CDC50A, STK40, PSPH, GM2A, HMGN4, SCARB2, DUSP2, DAP3,
PPP1R11, RTL6, GPX4, DLD, CD180, LPGAT1, PLAUR, DLEU1, SCYL3, MYO1F, HSD17B11, TPRN, ZNF24, NOTCH4, CLTA, RPS20, ANXA1, TMEM268, IQGAP1, ATF3, PAICS, HDAC3, RAP1A, BSDC1, MORF4L2,
IDH2, SERTAD3, PGAP2, KDM5C, CYP2A7, CTSC, DGKD, BTBD2, DEF8, TLR2, AGFG1, TRAPPC2, LRRC47, ABTB1, SERINC1, CYFIP2, NDRG3, WDR6, ST13, VPS28, XPNPEP1, CSTB, WDR12, BAZ2B, USO1,
CARS1, CPSF2, POLR2E, CNIH4, PPT1, PPIL3, CYB5R3, SPON2, TAGAP, HMGCR, IGBP1, IER3, NDEL1, DLST, CASP8, GLRX5, CANX, DGUOK, SDF2L1, ELMOD3, SERPING1, GTF2H5, SP110, NUP133, TOPBP1,
SRSF11, PRICKLE1, KDM3B, WAC, SLC26A7, NACC1, NFE2L2, ABI1, MTSS2, CTDSP2, SLC35A2, ADA2, PQBP1, MOSPD3, PGLS, UBA3, YLPM1, ELP1, ITGA4, HTATSF1, FLNB, RPUSD3, ICAM3, RAD54L, P2RY14,
PISD, FUBP3, RPL36AL, TNFAIP2, AHCTF1, FUZ, TEX35, ATRX, ECPAS, ACCS, L1CAM, CACYBP, PTPN11, DYNLT1, UBE2I, PANK2, MIIP, WASHC3, PRKCD, ZMYND11, HAUS3, NRGN, HCLS1, EVA1A, DCAF8,
DDX49, SHISA4, NOL6, PTPRE, DNAI3, KRTAP4-2, POMP, DYNC1LI1, NOM1, ANAPC11, RASSF5, GTPBP8, SYF2, CIMIP2C, KIAA1143, NEDD8, ZNF263, HGS, WASF2, TTC31, HSPH1, ATG2A, NPHP3, LIMS1, PPP6R2,
ESRRA, SYPL1, EHBP1L1, DDX1, APBB1IP, FAM193B, ANXA4, TIMM17B, HERC2, PGAP6, SAT1, LUC7L3, STX7, BLVRB, CFAP53, H3-3A, MIF, SAFB, RARS2, GAB2, PAM16, YARS1, POLR1D, SDF4, CSPP1,
BST2, SLC4A3, USB1, MAPK1IP1L, HMGN1, CMSS1, HSF4, SLC25A4, TST, DNTTIP1, RAB35, ANKRD12, GLP1R, LHX8, CBX3, GNA15, USP3, DOCK7, TTC13, ACTR3, OTUB1, VPS26C, CALU, MRPL24, CSNK1A1,
ZMIZ2, EIF2S2, NDUFA2, ZFAT, H1-8, DENND1B, OXSM, UBE3D, MYL12A, ARPC4, SEC14L1, TIGD5, REPIN1, DNAJC25, STX10, SIPA1L3, PNP, SEC31A, CHAC2, CAPN7, KMO, TSPYL1, IDH1, SKAP2, CBX6,
ELF1, EIF4E2, RAB4A, PAQR4, HEBP1, SESN1, SGIP1, FRYL, RXRA, GZMA, IFNAR2, SH3BP4, ZNF574, BANK1, SMAD3, YTHDC1, CMPK2, R3HDM4, KIF13A, PIK3CG, HDAC8, PDIA5, CD79B, DHFR, EED,
TMX1, TSC22D1, SNX32, ECM2, PAN3, NFKB1, CEP85L, ZFAND2B, PPP6R3, HLA-DQB1, TNFRSF14, SPCS3, TMEM14A, SC5D, TLN1, UQCRFS1, KCTD12, SERPINB1, UAP1, NDRG1, SLC39A11, VRK3, YWHAH, RHEX, NPR1,
ARAP1, KCNH3, FAM138C, VOPP1, NR3C1, PRRC2B, MRFAP1, CEP68, SEC61B, KLHDC3, PRKAR2A, XAGE2, VPS35L, TBCC, NUDT9, TMEM254, GGA2, STAG2, ADAMTS18, HPS6, DEUP1, DDX3X, APLP2, SNAPIN, TMEM168,
HIPK1, SPAG8, G6PD, SLC12A7, MX2, RPIA, DERL1, CTSD, CCR7, LPCAT4, MTA1, CD47, KDM6B, ARF6, POLR2F, PER2, ADAMTS15, JPT1, ZNF579, DICER1, ADAT1, COPS3, YIPF2, GLUL, FAM8A1,
SUGP1, ULK4, KLF11, NFATC4, CD99L2, DTNBP1, CLEC2B, UBE2L6, RHOH, NCOA7, GET1, ENTPD1, HSP90AB1, CCND3, GPBP1L1, PMAIP1, RETREG2, ASXL2, PLA2G2C, GCN1, ALS2CL, ITPRID2, HSPA14, AP2B1, SNX5,
RBM28, TCL1A, ACP5, TRA2A, EMC2, SURF1, SLAMF7, PRRX2, TIPE3, ORC4, EIF1, RPS6KB2, FAM111B, TLCD3B, MCUR1, CLN8, STX19, UBAP1, RPS28, RPL22, GPAT4, UROD, MSANTD3-TMEFF1, H1-2, VPS36,
PEX11B, CRACDL, TMED10, MARF1, SFPQ, CCDC69, RABGAP1L, TBC1D14, SLC25A1, BTBD1, TXLNA, DECR1, XPNPEP3, CLIC4, CDK2AP2, TXNDC17, UBR5, HNRNPH3, TACC1, TAF1D, CASK, ZBTB4, HLA-DMB, DOCK10, LMO2,
CDC23, DMRTB1, MRPL11, PEA15, DDX5, ZNF512B, LANCL1, HNRNPH1, PAXX, CREB3L3, TRIM44, SWAP70, LPXN, SLC46A3, FMN1, WBP1L, ZNF680, IPO9, HADHB, UBE2S, HMGCS1, ATP6V1D, EEF1B2, TRAPPC12, PRR14,
SCAMP3, SNX4, FAM32A, C5orf22, HSPA1B, PIWIL4, DDX47, CALCOCO2, PHF11, TNK2, RNH1, AGL, ESYT1, COQ10B, KRABD4, CIZ1, MYL12B, MRPS10, ZMYM4, SLC5A3, CGGBP1, C19orf53, CLEC2D, RBBP4, DST,
PTCRA, CTNNA1, ALCAM, RPS10, WDR74, SORBS3, MRPL37, TMEM130, EDEM2, RPF2, AASDHPPT, STOM, ICAM1, ARFIP2, PRPF3, ZNF30, IFITM1, USP24, PRAM1, RAP1B, STXBP2, RMC1, ZC3H7A, SNRPB2, PYM1,
PCBP4, RNF167, DUSP5, SACK1B, RNASE2, ZNF326, CCNH, SETBP1, RABAC1, SREK1, TRIM27, SUB1, CD14, ZIC2, LILRA4, DPYD, DNAJC13, NUDT21, CCNC, PHF6, PRKRA, ASH2L, YTHDC2, BCL2L13, C1orf174,
SUSD1, ECHS1, NCF2, SLC9A7, ENSA, COPB1, RBM6, NUBPL, CLTB, MEX3C, SNRNP27, SRPRA, GTF2I, HHEX, UBE4A, RPS18, CDC25B, TBC1D4, DHX30, KLF16, H1-0, FAM133A, OGT, RPL39, KDM5A,
PTTG1IP, RPL35A, RER1, ATM, XRN2, RBMS1, CNTRL, RASSF1, UBE2V1, RBM14, TERF2, PAXBP1, PTCHD3, AAR2, HNRNPK, CDAN1, RBM34, SEMA4A, ADCY5, SIRT7, MRPL33, EDC4, UBE2Q1, FLT3, PLEKHJ1,
ZDHHC6, KLF14, PAIP1, MMUT, RNF130, ZNF593, ALOX5AP, SLC37A1, CENPU, CHD4, EFR3A, TUBGCP3, RNF139, GYPC, PLCD3, NXT2, DHX40, FBRS, SEPHS2, CPVL, RPS19, PSMC6, RPL37, ZSCAN22, TIGAR,
GPX1, APOL2, NIPBL, NBEAL1, WBP2NL, C12orf76, IMPA2, GSDMD, PKM, CD79A, SEC23B, CCT5, CCL3, PGK1, YIPF5, MYO10, CTBP1, NDUFA1, TMPO, SEMA3F, TERF1, HLA-DRB5, TNPO3, ZNF816, UBE2K,
TUBG1, GPI, IGFBP3, SRF, CNPY3, SAR1A, KRT10, TMEM214, COA4, TUBA4A, TSN, SEC16A, UNC5A, LSP1, CSK, WNT3A, ANKRD42, ZCRB1, RNF115, NT5C3B, MBOAT7, SNRPA1, MRPS28, METTL15, UBE2Q2,
RBM5, BNIP3L, PTGES3, MAP2K5, RHD, CDC42, FDX1, TIMP2, MUS81, TAB2, P2RX2, LEMD3, MPPED1, PUF60, RASEF, CDK5RAP1, ISOC1, PTGES2, DDX3Y, ABCF2, TMEM230, SMARCAL1, KIAA0930, SPNS3, QSOX1,
HNRNPD, CUL1, RPS26, RANBP1, ME2, MYC, MGRN1, PSMD13, EAPP, NIPA2, VPS72, ENG, HNRNPUL1, PHF10, MTX1, SPAG7, PFKL, RAB3GAP2, SSBP1, RCN1, AP1S3, SCNN1A, FOXN3, CD2, MYCL,
PPCS, ARHGDIB, RRM2, HAGH, PKIG, DUT, PCSK9, PMS2, CEBPZ, BRD3, NSMCE1, PYCR2, PPP1R3B, SRP14, ATP1A1-AS1, NUP54, NIBAN3, SENP6, HLA-DOB, ERGIC3, FOS, SH3GLB2, EMC7, SUGCT, LSM3,
PALD1, PPIB, NRSN2, KIF5B, SUPT7L, POLR3C, TMEM176B, ITM2B, ZNF212, IQGAP2, AGTPBP1, SOS2, SMARCD1, PRDX3, BLTP2, PRDX6, C11orf68, CDH1, SIDT2, TYMP, CTSF, INSR, BUB3, IL16, GDF11,
STOX1, CLUH, TIMM44, APOBEC3F, IRF1, FAM193A, SATL1, CYP51A1, CREB1, RPAP3, CHST12, CST3, HNRNPDL, AIG1, RDH11, CYTH1, RPL23, SLC8B1, PPP2R5C, CIC, SKA2, PRELID3B, ASCC2, QARS, HMGB2,
COX19, MYH14, MAP1A, CTNS, AGR3, SNX19, RAB10, MEF2C, SDHB, BORCS6, CLDN15, LONP2, FOXA3, GLOD4, SPMIP5, CFP, RTN4IP1, AACS, RPS13, CDT1, NOP56, MMP25, F8A1, MAP4K4, PTPRO,
MOB4, ZNF721, SREK1IP1, TBL1XR1, ABI3BP, LIPI, RBMXL3, SRSF6, TMEM127, CYFIP1, PWP1, TRAPPC3, DRAM2, SF3B3, EIF3I, DPF2, LRSAM1, RAB23, LCP2, SEPTIN11, KANSL1L, TAPBP, DYSF, SMYD2, FLI1,
LITAF, C1orf52, RPL36, GCOM1, MTCH2, PAF1, PPFIA1, MRPS27, GFOD1, CCT3, NOB1, H2AC6, ATP6V0C, POC1B, PTBP1, TYMS, VRK1, SUPT4H1, CD59, SEC13, DEK, DENND4B, RCBTB1, PMS1, ELOC,
DDOST, LRRC8D, UBN1, SLCO4C1, UBE4B, PHF3, ZSCAN29, STT3B, DGKZ, RNF113A, KCTD1, TK1, TRMT11, CLK4, MREG, VSIR, PIGK, STAMBP, KMT5B, SRFBP1, TMEM43, PPP2R1A, NDUFS3, CYB561D1, ADAM32,
XPA, GRAMD2A, VTI1A, LIPJ, CCDC86, XKR8, PHTF2, PIEZO1, AP2A1, STARD3, JUP, H3-3B, ALDH3A2, UBC, INTS12, ORAI3, UBA52, LAMB4, PSMA6, H2BC21, UQCRH, ATP6V0E2, PRRT3, RBM15, N4BP2L1,
PRR7, COPA, DDX50, SRI, BLNK, TNS3, SNRPC, ATP6V0B, RPL9, OR10G7, RPL14, RNF7, PDLIM2, RPS25, IKBKB, BRD9, CD37, SUCLA2, GPN3, BAG5, ELMO2, PRNP, NUBP2, SEC11A, ADCY3,
LRRC36, NCF1, GIPC1, AMMECR1, CCDC47, LRRC4C, DYNLT3, TLR7, RAB11FIP1, TESK2, MRPL41, SNF8, SP8, NR4A2, NACA, EXOSC3, GOLGB1, DNAJB14, SIGLEC7, PBXIP1, METTL5, GET3, THOC7, PMPCB, NOMO1,
COMMD7, PFN1, RCC1, DDX19A, BLCAP, SPTLC1, SHQ1, TTF1, FMOD, S100A9, PHKA2, CALCOCO1, TDP2, ANKRD49, PHB2, ATP5PD, SLC52A2, WDR26, SLC12A3, CDV3, ALK, GIT1, SLC7A5, SEMA3G, RBMX2,
JAK1, CIAO2B, PSMA3, AK7, PSMD2, PPT2, DUSP26, FBXO7, GLE1, WWP2, PI4KB, CFAP43, GTF2A2, FCER1G, EEIG1, FEM1C, SLC25A51, NUDT1, ATXN10, ADH4, EIF4EBP1, SCD, CDK10, TBCA, NOP14,
CCNB2, SRSF4, NUP88, HELQ, CLEC10A, SLK, TM9SF4, PHF21A, MED28, GRK6, ADCY4, RBM38, CCDC91, TMEM117, MED10, ENPP2, MED23, VAMP8, PRSS23, KDM2A, R3HCC1, BASP1, MRPL22, SCAMP2, UBA6,
UBR2, BCL6, CHMP1A, TOR1AIP1, PAFAH1B1, CFAP410, GAREM2, YBX1, SLC4A1AP, EIF4G3, CD300A, ZNFX1, CARS2, DDX42, PLCL2, WBP11, U2AF1, WNT10B, ACTR6, PTPN22, CYP4F12, LMF2, SH3YL1, SRSF9, ACAP1,
TMEM176A, IER2, SCP2, PRPF4, SLTM, TAOK1, DVL1, CBFA2T3, APOO, MPC2, COX14, NECAP1, RPL30, MANBA, CNOT2, ARL13A, PIK3C3, MIDN, FAM120A, CXCR3, ZNF217, UBE2E2, UBXN6, HTATIP2, GLIPR1,
PPP2R5E, TMED1, BICRA, CCAR2, SCPEP1, TAX1BP1, TRA2B, AP3S1, KGD4, HPCAL1, RAD9A, CENPS-CORT, RPS14, AGPAT3, ELF2, KAT2B, HMBOX1, MRPS7, NAPRT, GORASP2, USP36, CD63, ANKRD16, GATM, PPP1R7,
SSH1, MACROH2A1, IMPA1, TMEM267, CHD1L, POLR2K, ZFAND5, UBE2V2, ERAP1, PHF1, CTDP1, FABP5, GADD45A, PRKDC, RAD17, THOC5, MS4A6A, RUSC2, JUN, TAP1, MBD2, POLR3E, PPM1M, LSG1, NAT10,
SMARCB1, GALNT18, ICE1, SLC7A1, IFNGR2, GALNT1, RPL11, NXT1, RBBP8, PCM1, NAP1L1, BIK, RAB5B, CCM2, COQ9, BRMS1, ATP10D, CSF2RB, ANAPC13, STAT5B, SARAF, NRDC, PPOX, VGF, ARHGAP4,
SNU13, RIBC1, EDRF1, RPL37A, SF3B1, PPIG, ZFAND4, ANXA6, MCM6, LAMP2, DOCK3, ID1, MACROD1, SETD1B, ZDHHC4, ATOX1, TMEM59, CCDC8, EZH1, ACIN1, TNPO2, RB1CC1, TBX19, SLC71A2, SMARCA4,
TES, DERL2, IGSF6, SEPHS1, TMPRSS11A, PIN1, SLC44A2, ZNF207, SNX6, CHMP7, PTRH2, POP7, CRAT, LRRC39, ZNF146, ARHGAP25, IFT52, EP300, CCDC186, BRD8, CREB3L2, CCDC28A, H2AC11, CALM1, MAP2K3,
AFG2A, B4DUG6, ATG13, COG5, CPAP, ANXA7, VPS26A, EPB41L5, MAN2B1, ERGIC1, LBR, APAF1, THAP12, MPEG1, MMADHC, CCDC83, ACSBG1, FXR2, TOMM34, DAG1, PTP4A2, CCT7, SIT1, PNMA1, XAF1,
COX11, PSMB2, ZDHHC19, PATJ, MAP3K5, TOMM20, POGK, CUX1, TADA3, R3HDM2, PAGE3, FANK1, VPS41, COBLL1, PPP6R1, LMBRD1, CS, TOX4, PLEK, GEMIN5, TRIM37, PPP1CC, GAS7, PPP1R18, QRICH1,
TMTC1, NDUFB9, RETREG3, ASXL1, SUMO3, CAMK2G, CYTIP, IGSF9, ARL2BP, KDM2B, ATMIN, CUL3, COMMD8, AMN, NDUFS4, CEP83, PRTFDC1, CDHR3, MYL6B, ARRDC1, PLEKHO1, KCNK7, ATG5, ELP5, DGLUCY,
ITGA9, PRKAR2B, LARP1, RBM23, PSMA4, CRCP, RPL19, PRPF18, LAMTOR5, NXPE1, CEP170, CEBPB, TMEM147, ESD, CHMP5, NRBF2, MYCBPAP, APOBEC3G, ASAP3, PCBP2, GKAP1, LRFN4, ITGB1, SNUPN, HUWE1,
GCC2, NCBP2, DDX23, KHDRBS2, MARK3, RASGRP1, UBE2M, PPP4R1, WBP2, PBRM1, SACM1L, FNIP1, SERTAD2, WNK1, ACSL5, RTN1, RSL24D1, STK32B, AKT1, RYBP, MTMR4, CCDC12, TPST2, SQOR, IDH3B,
HDAC6, SLC25A47, HIF1AN, APOBR, THAP4, AGAP3, CDYL, CDC42EP1, NPM1, C5orf24, TCEA1, GRB2, GPN1, SIK3, SOD2, SLC4A1, NAXD, GH2, EIF3L, ZNF394, SDHAF4, ILK, LAMA5, PRMT7, TAP2,
CEP350, SERF1B, RANBP3, PDCD6IP, NAP1L4, ISY1, NDUFS6, PSMA2, DNAJC15, ELAC2, CSTF3, DUSP6, UBE2E3, MLXIP, ADNP, CSRP1, HS3ST1, PRPF40A, MEA1, MRPL45, TAF11, JCHAIN, HK2, CHPF, SRL,
RBM48, HP1BP3, GOLGA4, SPMIP4, ARHGEF1, NSL1, UBE2E1, CTBP2, TXNDC11, KIAA0232, SARS1, ANKAR, HECTD1, ZNF554, ZFP36, CSTF2, DAPK1, LRPAP1, GRPEL1, GIMAP7, MSRB2, TUFM, RNF114, DENND5A, RASA4,
BAZ1B, PARP8, PFKFB3, ANKRD27, DDX46, MYL10, ANAPC5, ST8SIA6, TBCB, CNOT9, SHTN1, FANCL, HLA-DQA2, NOP10, FAAP20, PDSS1, RPLP0, TSPYL5, CD3D, SND1, MTREX, PIP5K1A, BOK, SLC25A44, IDH3A,
ZNF670, GDI2, MAVS, SLC39A13, MRPL3, DYNC1H1, CD1C, SPOP, PLEKHM2, HNRNPF, OARD1, ELAVL1, ST14, MITF, TMSB10, TRAM1, CENPC, DENND10, BRI3, APMAP, ATRAID, PLEKHH2, PLPP1, PRMT1, DCPS,
COX4I1, RSRP1, YEATS2, CASC3, TMEM165, ST6GAL1, CDCA7L, STOML2, RPL32, TMED9, SEC23A, NIT2, PHYHIP, RRP1B, LAIR1, COPE, SRPX, NDUFA12, PEBP1, TMEM14B, RPL15, ARMC5, DHX9, PILRB, DMKN,
GNL3, GLRX2, FKBP2, PRMT2IP, EPSTI1, PHACTR1, SELPLG, SNRPG, ABHD6, LCLAT1, SETX, COX6B1, LSM6, AKAP13, PSME3IP1, CNTN4, LEPROTL1, MAX, PIGP, UBE2G1, ELOB, LSM2, TIA1, NIPSNAP1, NUTF2,
ELOF1, EXOC5, AIP, COPS9, STK26, TMED2, SAMM50, SRSF7, PRF1, UQCR11, MESD, LSM1, ARHGAP15, PSTK, TMEM63B, ARGLU1, AMT, SYT4, BRWD3, OSBPL1A, FBXL5, GSTO1, ATP13A1, TOMM22, ODC1,
NDUFB10, ZIM3, PRDX4, PITPNA, MORF4L1, MRPL48, DPH1, P2RX1, YS003, HGSNAT, SORL1, C2CD2L, HEATR5A, TARS3, KMT2E, USP8, GSTK1, EIF6, CTNNBIP1, YBX3, PLXND1, AHCY, MAPKAPK2, SMS, ABCB7,
NFKBIZ, GNL1, FBXL12, TCP1, ERG28, CDC40, XRCC1, ARHGAP18, SLBP, GGACT, ATP2A3, LGALS8, LARS1, SRRM1, M6PR, RCOR2, UFD1, TEX261, IL17RE, DHX36, THOC3, AKR1B1, SLCO6A1, FBXW9, PHB1,
WDR83OS, CDK8, ZNF331, GLDN, REC114, LRRC58, SAMHD1, YJU2B, DSTN, MTRF1, CUL4B, WDFY1, GPM6B, KCNN4, LIME1, DPY19L4, TMSB4Y, RAB15, MAP3K3, CIAO1, ADRM1, NFAM1, H2BC26, DCTD, SLC18B1,
YY1, CAPNS1, MYO1E, CDK5RAP3, ZNF354C, MCOLN1, PPP1R10, SPG7, PACS2, PRICKLE4, RNASEH2C, NIPAL1, CDK2AP1, HNRNPAB, SF3B2, SF3A3, LAMTOR3, TNFRSF10B, TRIM6, NDUFC2, SEC61A1, CX3CR1, NAA16, GGA1, XBP1,
FADS1, DOK1, ZNF384, HNRNPA3, CA14, ALAD, LRRCC1, TNFAIP8, THAP11, CLASRP, RBM39, SCRN3, ZNF526, GLT1D1, ETFB, AMPD2, HSPA12B, MIS12, TBCE, SCAP, DNM1L, NUMA1, DHX15, CCL5, TMEM92,
LACTB, FAM3C, FAM174A, NMB, CDC5L, PNRC1, ANKRD13C, MRPS26, LAMTOR1, LYZ, HERC4, BBS2, ASNSD1, SRM, LXN, CD44, CALM2, SRGN, WDR73, SYCN, SACK1A, MX1, RAB29, USP33, SNRPD1,
GNAS, CLK1, SLC49A4, SLC24A4, FSD1L, OGA, DAAM1, TTC3, DCUN1D1, HECTD4, TEX2, EPS15, VMP1, RIOX2, ATP13A4, GMPPB, RBM22, CMTR1, SRSF10, PHACTR2, PDLIM1, UPF3A, SULT1C3, ZNF609, TMEM50B,
EGFL8, KAT2A, EML2, STK38L, COPS8, ADA, IRS2, LARP1B, PSD4, FOLR1, ARHGAP30, SFT2D1, UNC80, ZFP64, NUP210, GLT8D1, CAND1, COG2, DHRSX, BCOR, HNRNPR, NDUFS2, SNRK, IL3RA, OSBP,
MROH2B, CCDC88B, ACADS, CDK4, SNRPA, TRPV2, DDX53, NUDT22, EIF5, FAM30A, IFRD1, POM121C, C1GALT1, CSNK1G3, STAT1, H4C9, SAFB2, PDPK1, SNRPF, NTAN1, TFPT, RBIS, ARHGEF10L, PER3, DENND2D,
ACTR2, IL1B, RPL4, DKC1, SRP54, GNPAT, MT3, CITED2, NLGN1, DAPK3
